regulation of actin cytoskeleton organization
Mus musculus, Gene Ontology annotations

Any process that modulates the frequency, rate or extent of the formation, arrangement of constituent parts, or disassembly of cytoskeletal structures comprising actin filaments and their associated proteins.

Identifier: GO:0032956
Synonyms: regulation of actin cytoskeleton organisation
Parent terms: is a regulation of actin filament-based process; is a regulation of cytoskeleton organization
Regulates: regulates actin cytoskeleton organization
Child terms with annotated genes: regulation of actin filament length (158); regulation of myosin II filament organization (2); regulation of actin cytoskeleton organization by cell-cell adhesion (1); regulation of actomyosin structure organization (115); regulation of actin filament organization (273)
Aspect: biological process
Evidence codes: IBA biological aspect of ancestor; IDA direct assay; IEA electronic annotation; IGI genetic interaction; IMP mutant phenotype; ISO sequence orthology; ISS sequence or structural similarity; TAS traceable author statement

Genes annotated directly (49):
- Myo1f (myosin IF): acts upstream of or within, IMP (regulates actin cytoskeleton organization) PMID:17023661
- Arhgef15 (Rho guanine nucleotide exchange factor 15): involved in, IBA; IEA; ISO
- Arhgef5 (Rho guanine nucleotide exchange factor 5): involved in, IBA; IEA; ISO
- Slc4a2 (solute carrier family 4 (anion exchanger), member 2): involved in, IMP PMID:23341620
- Arhgap35 (Rho GTPase activating protein 35): involved in, IMP PMID:18502760
- Epha3 (Eph receptor A3): involved in, ISS; ISO
- Pdgfrb (platelet derived growth factor receptor, beta polypeptide): involved in, IGI with Lrp1 PMID:19742316
- Mlst8 (MTOR associated protein, LST8 homolog (S. cerevisiae)): involved in, IBA; IEA; ISO
- Lrp1 (low density lipoprotein receptor-related protein 1): involved in, IMP PMID:19742316
- Nedd9 (neural precursor cell expressed, developmentally down-regulated gene 9): involved in, IMP PMID:27359298
- Rhoa (ras homolog family member A): involved in, IMP PMID:25398325; IBA; IEA; ISO
- Pak1 (p21 (RAC1) activated kinase 1): involved in, IBA; ISO
- Grhl3 (grainyhead like transcription factor 3): acts upstream of or within, ISO
- Ccl27a (C-C motif chemokine ligand 27A): acts upstream of or within, IDA PMID:12133963
- Baiap2 (brain-specific angiogenesis inhibitor 1-associated protein 2): involved in, IEA; ISS; ISO
- Rhod (ras homolog family member D): involved in, IDA PMID:23454120; IBA
- Rapgef3 (Rap guanine nucleotide exchange factor (GEF) 3): involved in, ISS; ISO; IEA
- Siglec15 (sialic acid binding Ig-like lectin 15): acts upstream of or within, IMP PMID:22451653
- Tesk1 (testis specific protein kinase 1): involved in, IMP PMID:30115939
- Pak3 (p21 (RAC1) activated kinase 3): involved in, IBA; ISO
- Arhgef19 (Rho guanine nucleotide exchange factor 19): acts upstream of or within, ISO | involved in, IBA
- Rock1 (Rho-associated coiled-coil containing protein kinase 1): involved in, IMP PMID:30115939; IBA; IEA; ISO
- Taok2 (TAO kinase 2): involved in, IDA (occurs in cerebral cortex neuron; occurs in growth cone) PMID:22683681
- Tgfb2 (transforming growth factor, beta 2): involved in, IDA (occurs in microvascular endothelial cell; has input Rhoa) PMID:21984612
- Capn10 (calpain 10): involved in, IMP (causally upstream of vesicle-mediated transport to the plasma membrane) PMID:12974673
- Hrg (histidine-rich glycoprotein): involved in, ISS; ISO
- Tgfb1 (transforming growth factor, beta 1): acts upstream of or within, IGI with Cd2ap (regulates actin cytoskeleton organization) PMID:21911934
- Bcas3 (BCAS3 microtubule associated cell migration factor): involved in, IDA PMID:22300583
- Cdk5r1 (cyclin dependent kinase 5, regulatory subunit 1): involved in, IMP PMID:20624590
- Vangl2 (VANGL planar cell polarity 2): acts upstream of or within, IMP (regulates actin cytoskeleton organization) PMID:20223754
- Fam107a (family with sequence similarity 107, member A): involved in, ISS; IBA; IEA; ISO
- Csf1r (colony stimulating factor 1 receptor): involved in, IMP PMID:21610095
- Efna5 (ephrin A5): involved in, IDA PMID:17448994; IBA; IEA; ISO
- Crk (Crk proto-oncogene, adaptor protein): acts upstream of or within, IGI with Bcar1 (occurs in brain; regulates actin cytoskeleton organization) PMID:20980600; IGI with Abl1 (occurs in brain; regulates actin cytoskeleton organization) PMID:20980600 | involved in, ISS; IEA; ISO
- Actr3 (ARP3 actin-related protein 3): involved in, ISO; IEA
- Fzd10 (frizzled class receptor 10): acts upstream of, ISO
- Coro2b (coronin, actin binding protein, 2B): acts upstream of or within, ISO (occurs in podocyte) PMID:29162887
- Stau2 (staufen double-stranded RNA binding protein 2): involved in, ISO; IEA
- Cd2ap (CD2-associated protein): acts upstream of or within, IGI with Tgfb1 (regulates actin cytoskeleton organization) PMID:21911934
- Sh3bp1 (SH3-domain binding protein 1): involved in, IBA; ISO
- Bst2 (bone marrow stromal cell antigen 2): involved in, ISS; ISO
- Celsr1 (cadherin, EGF LAG seven-pass G-type receptor 1): acts upstream of or within, IMP (regulates actin cytoskeleton organization) PMID:20223754
- Ptk2b (PTK2 protein tyrosine kinase 2 beta): involved in, IMP PMID:12960403
- Hip1r (huntingtin interacting protein 1 related): involved in, IGI with UniProtKB:O75146 PMID:14742709; IEA; ISO
- Abl1 (Abl proto-oncogene 1, non-receptor tyrosine kinase): acts upstream of or within, IGI with Bcar1 (occurs in brain; regulates actin cytoskeleton organization) PMID:20980600; IGI with Crk (occurs in brain; regulates actin cytoskeleton organization) PMID:20980600; IGI with Abl2 PMID:9883720 | involved in, IEA; ISO
- Dixdc1 (DIX domain containing 1): involved in, IMP PMID:20624590
- Itgb3 (integrin beta 3): involved in, IMP (occurs in ameloblast; happens during odontogenesis) PMID:25911094
- Fgr (FGR proto-oncogene, Src family tyrosine kinase): involved in, TAS PMID:15561106
- Rock2 (Rho-associated coiled-coil containing protein kinase 2): involved in, IEA; IBA

Genes annotated directly: involved in, IBA (24):
Rac1, Fnbp1l, Rnd1, Rhoc, Naa20, Arhgef16, Fnbp1, Rhof, Arhgef26, Rhobtb2, Trip10, Cit, Rhog, Arhgap44, Rac3, Rac2, Rnd2, Ngef, Arap1, Rnd3, Arap2, Rhobtb1, Arhgap17, Arap3

Genes annotated directly: involved in, ISO (8):
Arpc2, Bst1, Clasp2, Il1a, Ilk, Pam, Smim22, Taok1

Genes annotated directly: involved in, IEA; ISO (17):
- Arhgap18 (Rho GTPase activating protein 18)
- Cdc42 (cell division cycle 42)
- Coro1a (coronin, actin binding protein 1A)
- Daam2 (dishevelled associated activator of morphogenesis 2)
- Dapk3 (death-associated protein kinase 3)
- Esam (endothelial cell-specific adhesion molecule)
- F11r (F11 receptor)
- Hras (Hras proto-oncogene, GTPase)
- Iqgap1 (IQ motif containing GTPase activating protein 1)
- Iqgap2 (IQ motif containing GTPase activating protein 2)
- Mtor (mechanistic target of rapamycin kinase)
- Odam (odontogenic, ameloblast asssociated)
- Prkcd (protein kinase C, delta)
- Prkce (protein kinase C, epsilon)
- Rala (Ras like proto-oncogene A)
- Rictor (RPTOR independent companion of MTOR, complex 2)
- Twf2 (twinfilin actin binding protein 2)

Genes annotated directly: involved in, ISS; IEA; ISO (8):
- Baiap2l1 (BAI1-associated protein 2-like 1)
- Ccdc88a (coiled coil domain containing 88A)
- Cdk10 (cyclin dependent kinase 10)
- Dmtn (dematin actin binding protein)
- Fscn1 (fascin actin-bundling protein 1)
- Gpm6b (glycoprotein m6b)
- Hck (Hck proto-oncogene, Src family tyrosine kinase)
- Trpm2 (transient receptor potential cation channel, subfamily M, member 2)

Further genes annotated to more specific terms (255):
Abi2, Abitram, Actg1, Actn2, Add1, Add2, Add3, Akap13, Alms1, Alox15, Ankrd23, Ap1ar, Apoa1, Arf1, Arf6, Arfgef1, Arfip1, Arfip2, Arhgap28, Arhgap40, Arhgap6, Arhgef10, Arhgef10l, Arhgef18, Arpc5,
Arpc5l, Arpin, Asap3, Avil, Bag4, Baiap2l2, Bbs4, Bin1, Bmp10, Braf, Brk1, C9orf72, Capg, Capn1, Capza1, Capza1b, Capza2, Capza3, Capzb, Carmil1, Carmil2, Carmil3, Cav3, Ccl11, Ccl21a,
Ccl21b, Ccl24, Ccl26, Ccn2, Cd47, Cdc42ep1, Cdc42ep2, Cdc42ep3, Cdc42ep4, Cdc42ep5, Cfl1, Cfl2, Cgnl1, Clasp1, Clec2i, Coro1b, Cotl1, Cracd, Csf3, Ctnna2, Cttn, Cx3cl1, Cyfip1, Cyfip2, Cyria,
Cyrib, Dbn1, Dbnl, Dlc1, Dlg1, Dnai3, Dstn, Ect2, Edn1, Eln, Ep300, Epha1, Eps8, Evl, F2rl1, Fchsd1, Fchsd2, Fer, Fermt2, Fhod1, Fhod3, Flii, Flna, Fmn1, Frmd7,
Gba2, Gja1, Gm14137, Gmfb, Gmfg, Gpr65, Grb2, Gsn, Hax1, Hcls1, Hdac2, Icam1, Id1, Inpp5k, Inppl1, Itgb1bp1, Jam3, Kank1, Kank2, Kank3, Kank4, Kirrel1, Kiss1r, Lats1, Lima1,
Limch1, Limk1, Lmod1, Lmod2, Lmod3, Lpar1, Lrrc78, Magel2, Map3k1, Mef2c, Met, Mfn2, Mkks, Mrtfa, Mtpn, Mtss1, Myadm, Myh9, Mylk3, Myo1c, Myo3a, Myo3b, Myoc, Naa80, Nck1,
Nck2, Nckap1, Nckap1l, Neb, Nf2, Nox4, Nphs1, Nrp1, Oaz3, Pak2, Pdlim4, Pdxp, Pecam1, Pfn1, Pfn2, Pfn3, Pfn5, Phldb2, Pick1, Pik3ca, Pik3r1, Pik3r2, Plek, Plekhg2, Plekhh2,
Ppfia1, Ppm1e, Ppm1f, Ppp1r9a, Prex1, Prkcq, Prkd1, Prkn, Prox1, Ptger4, Pxn, Pycard, Rab40b, Rasa1, Rdx, Rgcc, Rgs4, Rhpn1, Rhpn2, Rnh1, S100a10, S1pr1, Scin, Sdc4, Sema5a,
Serpinf2, Sh3pxd2b, Shank1, Shank3, Shroom2, Slit2, Smad3, Smad4, Snx9, Sorbs3, Specc1l, Ssh1, Ssh2, Ssh3, Stmn1, Svil, Swap70, Synpo, Synpo2, Synpo2l, Tac1, Tacr1, Tacstd2, Tgfb3, Tgfbr1,
Tjp1, Tlr2, Tmeff2, Tmod1, Tmod2, Tmod3, Tmod4, Tmsb15b2, Tmsb4x, Tpm1, Trim27, Tsc1, Ttc8, Twf1, Vasp, Vil1, Vill, Was, Wasf1, Wasf2, Wasf3, Washc1, Washc2, Washc3, Washc4,
Washc5, Wdr1, Whamm, Wnt4, Xirp2
